Transcription factor: HEY1 (hes related family bHLH transcription factor with YRPW motif 1)
Species: Homo sapiens
Database: ChEA3 tissue library, prostate
Content: genes co-expressed with the factor in samples of this tissue

Co-expressed genes (300):
H3C7, FAM131B, KCNK9, SSTR5, RP11-396M11.1, ARB2BP, H2AC8, IGKV1OR-3, HS3ST3A1, BOP1, RP11-281P11.1, AC004556.1, DNAAF3, LRATD2, RP4-673D20.4, H2AC4, TMEM200C, ANXA10, PRSS3, H4C11, CTB-159G17.4, TMEM158, H3C15, H3C14, CNTNAP3P2,
CENPVL3, MTND2P7, PLPPR5, LA16C-349E11.1, RP11-589B3.7, H2BC8, RP11-295P22.2, H3C13, NPW, SHISA3, H2AC21, CTD-2547E10.3, BOD1, PTCH2, H2AC19, FZD8, NOG, H2BC11, H2AC14, RPRML, HAPLN1, H2AC15, RNF182, FOXL1, H4C14,
H3C1, FBXL6, C1QTNF8, PTGER1, H1-3, CENPVL1, RP11-141O19.1, BNIP3P3, AC005086.3, SLCO4A1, PPARG, H4C8, H2AC7, H2BC9, PRCD, SIVA1, COMMD5, SLC7A5P1, EIF4A1P12, RP11-545J16.1, ANXA7, ADO, NGEF, CTHRC1, H2AC20,
CHCHD1, SIRPB3P, ZMAT5, RP11-255A11.4, RP1-34B20.21, C5orf46, NEU2, LPAR1, SOX21, HCG4P5, SLC52A2, H4C2, CDCA4, F2RL1, MCRIP2P1, TRIM9, EML2, KRT90P, H3C4, CHST7, TNNT1, BOLA2B, H2AC11, ENY2, RP11-216L13.21,
KRTAP1-5, FAM27B, H2AC13, TWF2, CRABP2, PHB1, EXOSC4, RP11-302M6.4, MYH15, METTL13, NDUFB7, POLR3A, C8orf76, IGKV1OR-2, H2AC17, GPRC5C, H2BC13, CTD-2302E22.5, TMEM156, GSDMD, RP11-218D6.3, MAF1, RP11-211N8.6, TENM4, MRPL13,
RP4-742C19.12, DNAJC9, H2BC17, CNTNAP3, HSF1, PFDN4, FTLP12, H3C10, WDR38, LONRF3, SNRPG, RRP9, CYC1, APOBEC3C, RP11-298A10.2, CTC-370J7.1, NRBF2, AC092570.4, AWAT2, FCRLB, COMTD1, DUS3L, NEFL, ARMC6, MTERF3,
CAMK2G, PTDSS1, CYRIB, SEC24C, KRT37, RPE65, CD320, SLC35F2, H2AC12, PSMD4P1, ATP5PD, GON7, COMMD3-BMI1, LA16C-13E4.3, NTN3, H4C1, RASL11A, MAPKAPK3, CDH11, PKIA, COL2A1, ZNF503, H4C3, MED30, POLR3G,
B3GALNT1, H3C2, COL13A1, PIGC, NDUFA11, RPS17P11, VSTM5, CTU2, DUSP4, RHEBL1, TRHDE, NME2, RAB37, SH3BP5L, NTSR1, HAS3, EVA1A, H4C5, RP1-169K13.3, MRPL11, ADCK5, NRP1, H2AC6, OPRL1, H2BC4,
CA9, ADK, RPS21, CKLF, ONECUT3, PACC1, KRTAP4-9, CCNY, CUL2, SEC13, RPL13P12, PNPLA6, FER1L6, MB21D2, EPHB4, RAN, TOMM34, POLR2G, FUT8, PRMT1, LRWD1, NDUFB9, AC074338.5, MRPS21P3, SMIM3,
ACOD1, TAGLN3, PSMA7, FJX1, NES, RIPK2, INTS13, VEGFC, MKRN2, MICOS13, FAM32A, ADAM19, PRADC1, THOC3, PPP6R1, COTL1, IGLV3-29, CTD-2049O17.1, IGKV1D-17, CKS1B, MRPS16, LHFPL3, NPY1R, GALNT6, POU3F2,
AC002314.4, SLC35E4, PHKA1, SLC25A39, CHML, PCDHA12, ADRA1D, GALNT13, ASAH2B, BNIP3P4, CREM, UBL4A, RP11-234P3.2, FCHO1, GNPDA1, MRPS23, TPD52L2, GLRX5, TMEM70, MRPL21, DKK1, EPHA2, OR10J3, DDN, PPIF,
CCIN, STX1A, ATP5F1AP1, SYT9, TTLL11, LNP1, RP11-109L13.5, NME1, H2AC25, KRT85, CISD1, PRPF31, MRPL27, NUDCD1, VCF1, MAP4K4, TYSND1, PRR15, CDKN3, TIGD5, C11orf68, NUP37, ZNRF2P3, VCL, SLC20A1
